# Protein Localization to Cilium (GO:0061512)

Organism: Homo sapiens
Source: Enrichr library GO Biological Process 2026
Set type: genes annotated to a Gene Ontology biological process
Resource: http://www.geneontology.org/

Genes (68):
- AHI1 (Abelson helper integration site 1)
- ARL3 (ARF like GTPase 3)
- ARL6 (ARF like GTPase 6)
- ARRB1 (arrestin beta 1)
- ARRB2 (arrestin beta 2)
- ASAP1 (ArfGAP with SH3 domain, ankyrin repeat and PH domain 1)
- ATP6V1D (ATPase H+ transporting V1 subunit D)
- B9D1 (B9 domain containing 1)
- B9D2 (B9 domain containing 2)
- BBS1 (Bardet-Biedl syndrome 1)
- BBS4 (Bardet-Biedl syndrome 4)
- BBS9 (Bardet-Biedl syndrome 9)
- CC2D2A (coiled-coil and C2 domain containing 2A)
- CC2D2B (coiled-coil and C2 domain containing 2B)
- CCDC39 (coiled-coil domain 39 molecular ruler complex subunit)
- CCDC40 (coiled-coil domain 40 molecular ruler complex subunit)
- CEP290 (centrosomal protein 290)
- CEP78 (centrosomal protein 78)
- CFAP58 (cilia and flagella associated protein 58)
- CSNK1D (casein kinase 1 delta)
- DNAAF11 (dynein axonemal assembly factor 11)
- DNAH11 (dynein axonemal heavy chain 11)
- DRC4 (dynein regulatory complex subunit 4)
- EHD1 (EH domain containing 1)
- FAM149B1 (family with sequence similarity 149 member B1)
- FSIP2 (fibrous sheath interacting protein 2)
- GPR45 (G protein-coupled receptor 45)
- IFT122 (intraflagellar transport 122)
- IFT140 (intraflagellar transport 140)
- IFT20 (intraflagellar transport 20)
- IFT56 (intraflagellar transport 56)
- INVS (inversin)
- IQCB1 (IQ motif containing B1)
- KIF3A (kinesin family member 3A)
- MAPK15 (mitogen-activated protein kinase 15)
- MICALL1 (MICAL like 1)
- MKS1 (MKS transition zone complex subunit 1)
- NPHP1 (nephrocystin 1)
- NPHP4 (nephrocystin 4)
- ODAD4 (outer dynein arm docking complex subunit 4)
- RAB11A (RAB11A, member RAS oncogene family)
- RAB11FIP3 (RAB11 family interacting protein 3)
- RAB29 (RAB29, member RAS oncogene family)
- RAB8A (RAB8A, member RAS oncogene family)
- RABEP1 (rabaptin, RAB GTPase binding effector protein 1)
- ROPN1 (rhophilin associated tail protein 1)
- ROPN1B (rhophilin associated tail protein 1B)
- RPGR (retinitis pigmentosa GTPase regulator)
- RPGRIP1L (RPGRIP1 like)
- SNX10 (sorting nexin 10)
- TCTN1 (tectonic family member 1)
- TCTN2 (tectonic family member 2)
- TCTN3 (tectonic family member 3)
- TMEM107 (transmembrane protein 107)
- TMEM17 (transmembrane protein 17)
- TMEM216 (transmembrane protein 216)
- TMEM231 (transmembrane protein 231)
- TMEM237 (transmembrane protein 237)
- TMEM67 (transmembrane protein 67)
- TTC21A (tetratricopeptide repeat domain 21A)
- TTC21B (tetratricopeptide repeat domain 21B)
- TUB (TUB bipartite transcription factor)
- TULP1 (TUB like protein 1)
- TULP2 (TUB like protein 2)
- TULP3 (TUB like protein 3)
- WDR19 (WD repeat domain 19)
- WDR35 (WD repeat domain 35)
- ZNF423 (zinc finger protein 423)
